# mmu-miR-183-5p

Organism: Mus musculus
Source: RegNetwork

Targets (477):
Aacs, Aak1, Abca1, Abcc9, Abhd13, Abpb, Abraxas2, Acvr2a, Adck1, Adgre4, Adgrl1, Aff2, Aff4, Agap3, Agbl2, AI314180, Ajap1, Akap6, Alkbh5, Amd1, Amd2, Amer1, Ammecr1l, Ankrd13c, Anks3,
Anxa3, Ap2s1, Ap3m1, Ap5s1, Aqp5, Arb2a, Arhgap12, Arhgap18, Arhgap21, Arhgap6, Arhgef18, Armcx5, Arpp19, Arpp21, Ascc2, Ash2l, Atf2, Atl2, Atp11a, Atp13a3, Atp1b4, Atp5mc3, Atrn, Azi2, Bach2,
BC017612, BC018242, BC018507, BC030476, Bcl11a, Bcl11b, Birc6, Bmp2k, Bnip3l, Brd4, Brms1l, Btaf1, Btg1, Bzw1, Ca1, Cacna1e, Cand1, Capn6, Ccar1, Ccdc192, Ccdc43, Ccdc50, Ccdc60, Cct6b, Cd244a,
Cd3d, Cd79b, Cdc27, Cdc42ep5, Cdc5l, Cdh13, Cdipt, Cdk5r1, Celf1, Celf2, Celf6, Celsr3, Cfl2, Chd2, Chuk, Cks1b, Clcn3, Cldn8, Clvs1, Clvs2, Cma1, Cnot12, Cnot9, Cnpy4, Cpeb1,
Cripto, Crk, Crlf3, Csmd1, Csnk1g1, Csnk1g3, Csnk2a1, Cstf2, Ctdsp1, Ctdspl, Ctnna2, Cul2, Cx3cl1, Cxcl10, Daam1, Dagla, Dcaf1, Dcaf12l1, Dcx, Deptor, Dgcr2, Dhx36, Dlk1, Dmxl1, Dpp8,
Dtna, Dusp10, Dync1i1, Dync1i2, Dynlt5, Dyrk1a, Eea1, Egln2, Eif1, Eif4ebp3, Eif6, Elf2, Emc2, Emc3, Eme2, Eml4, Enpp1, Eny2, Epdr1, Epha4, Erbin, Ereg, Erp44, Esrra, Ezr,
Fam168a, Fam171a1, Fam174a, Fam78b, Fat3, Fbxl2, Fcho2, Fgf9, Fggy, Flrt3, Fndc3b, Foxn2, Foxo1, Foxp1, Frem1, Frmd5, Frmd6, Frs2, Garnl3, Garre1, Gcc1, Gja5, Gjd2, Gm5444, Gmfb,
Gnai1, Gnb1, Gng5, Gpm6b, Gpr137, Gpr85, Grem2, Gria4, Gse1, Hapstr1, Hbegf, Hbp1, Hddc3, Hdgfl2, Heatr1, Hectd2, Herc2, Hip1, Hlf, Hnrnpab, Hnrnpd, Hnrnpdl, Homer1, Hoxd3, Hs3st5,
Idh2, Il17rd, Ing3, Ipo11, Irag1, Irs1, Itgb1, Jade2, Jag1, Kank1, Kcnc1, Kcnj14, Kcnk10, Kcnk2, Kif13a, Kif2a, Kmt5c, Krtap3-3, L2hgdh, L3mbtl3, Laptm4a, Lhfp, Lhfpl2, Lin52, Lratd2,
Lrp6, Lsm11, Ltn1, Luzp1, Mad2l2, Magi1, Mal2, Map2k1, Map3k13, Map3k4, Map4k5, Mapk14, Mapk4, Mapk8ip1, Marchf10, Mark2, Mbnl1, Mecp2, Med1, Med13, Mef2c, Mfap3, Mlf2, Morc3, Mras,
Mrpl3, Msi2, Mta1, Mtf1, Mtmr6, Mxd4, Nck2, Ncs1, Neurod6, Npas3, Npc2, Npm3, Nr3c1, Nrep, Nrp2, Nsfl1c, Nsmaf, Nudt15, Nudt4, Nufip2, Oosp1, Osbpl8, Otud7a, Pakap, Pam,
Pard3, Pcdhga1, Pcdhga10, Pcdhga11, Pcdhga12, Pcdhga2, Pcdhga3, Pcdhga4, Pcdhga5, Pcdhga6, Pcdhga7, Pcdhga8, Pcdhga9, Pcdhgb1, Pcdhgb2, Pcdhgb4, Pcdhgb5, Pcdhgb6, Pcdhgb7, Pcdhgb8, Pcdhgc3, Pcdhgc4, Pcdhgc5, Pdcd4, Pdcd6,
Pdgfd, Pdss1, Pex19, Pfn2, Phf3, Phf6, Phldb2, Pias2, Pkd2, Pkp4, Plagl2, Plcb4, Plekha3, Plpbp, Pltp, Pnoc, Ppm1e, Ppp1r14b, Ppp2ca, Ppp2cb, Ppp2r1a, Ppp2r2a, Ppp2r5c, Prkca, Prkch,
Prr14l, Prrx1, Prtg, Prune2, Psen2, Ptdss1, Ptp4a2, Ptpn4, Ptrh1, Qdpr, Qki, Rab27b, Rab8b, Rab9b, Rabgap1, Rabgap1l, Rai14, Rala, Ralgds, Rap1gap, Rasgef1c, Rbm33, Rcn2, Rfx3, Rgs14,
Rgs17, Rgs7bp, Rhob, Rhobtb1, Riok1, Ripor2, Rnf138, Rnf2, Robo2, Rock1, Rpia, Rsbn1, Samd4, Scyl3, Sec24a, Sel1l, Sema3e, Septin7, Serbp1, Serp1, Serpina3n, Serpinb9g, Shc4, Sidt2, Sik3,
Sin3a, Skil, Skp2, Slain1, Slamf8, Slc22a23, Slc22a7, Slc25a17, Slc25a20, Slc30a9, Slc35a1, Slc35a2, Slc38a6, Slc41a3, Slc4a7, Slc8a2, Slitrk1, Slitrk3, Smim41, Smpd3, Smyd5, Sncb, Snx1, Snx13, Sobp,
Socs6, Sox6, Sp1, Sp2, Spcs2, Srek1ip1, Srsf10, Srsf11, Srsf2, Ssrp1, Stk38l, Stmn2, Strap, Strip1, Stx11, Stx17, Styx, Tanc2, Taok1, Tarbp2, Tbx18, Tceanc2, Tcf12, Tcf4, Tcf7l2,
Tgds, Tgif2, Thsd7b, Tiam1, Tle4, Tmcc3, Tmem150a, Tmem178b, Tmem35a, Tmpo, Tmsb4x, Tnfsf11, Tnrc6b, Tpm1, Tpm2, Tpm3, Tram1, Trappc11, Trim2, Trp53bp2, Tsc1, Tsen54, Tssc4, Ttc14, Ttc7b,
Tub, Txndc16, Uba2, Ube2ql1, Uchl3, Unc13b, Usp47, Vdac1, Vps37a, Wfdc6a, Wfdc6b, Wtap, Xpr1, Yes1, Ypel5, Zbtb34, Zdhhc6, Zeb1, Zeb2, Zfp280d, Zfp292, Zfp451, Zfp592, Zfp608, Zfpm2,
Zfyve26, Zmym2
